retinitis pigmentosa 32
Xenopus laevis, Alliance of Genome Resources disease annotations

A retinitis pigmentosa that has material basis inhomozygous mutation in the CLCC1 gene on chromosome 1p13.

Identifier: DOID:0110355
Synonyms: RP32
Parent terms: is a retinitis pigmentosa
Evidence codes: IEA electronic annotation

Associated genes (2):
- clcc1.L (chloride channel CLIC-like 1 L homeolog): implicated via orthology, IEA based on CLCC1 (Hsa)
- clcc1.S (chloride channel CLIC-like 1 S homeolog): implicated via orthology, IEA based on CLCC1 (Hsa)
